# SLC2A4RG (SLC2A4 regulator)

Organism: Homo sapiens
Source: ChEA3 tissue library, adipose
Content: genes co-expressed with the factor in samples of this tissue

Co-expressed genes (300):
ZNF358, RNPEPL1, POLR2E, AGPAT2, LRP3, GPX4, GLI4, CCDC124, TLE5, DECR2, BOK, C16orf86, SPSB3, GET4, PALM, BAD, UBXN6, HMG20B, ZFPL1, UCKL1, POLR2L, DUS1L, GTPBP6, ABHD17A, ARL2,
NDUFB7, DPP7, MRPL41, ZFTRAF1, RAB11B, PPP1R16A, GPX1, RFNG, RBM42, ZBTB7B, CHADL, RARRES2, DDAH2, NHERF2, TCEA2, CLEC3B, TRIR, MRPL38, KANK3, ZNF768, SDR39U1, CRIP2, CDK2AP2, IRX2-DT, MAF1,
MAP3K10, TMEM175, H1-10, RHOT2, SOD3, CCDC61, HSPB2-C11orf52, DGAT1, CST3, CCDC106, SIGIRR, RNF208, MCRIP1, OCEL1, TSR3, TRAPPC6A, FAAP20, PPP1R12C, ACBD4, PNPLA2, NAPA, RALY, TMEM259, GNPTG, TSPAN4,
MAP1LC3A, NPEPL1, CPTP, STUB1, AVP, GAS2L1, MAP3K11, CFD, NME4, MOB2, SLC25A10, GPS1, VEGFB, ATP5F1D, SYCE1L, REPIN1, ZNF524, RABL6, CHCHD10, FBXW5, PACS2, C1orf35, CTBP1, NOXA1, SIVA1,
LHPP, TRMT2A, MARCHF2, SLC2A8, FRS3, GIPC1, TFEB, EGLN2, LIME1, TOLLIP, LZTS2, CKB, PPP1R14A, USF2, AURKAIP1, NDUFA11, INPP5E, TMUB1, C1QTNF4, NME3, SSBP4, GIMAP1-GIMAP5, LIPE, RILP, UBE2J2,
INF2, FAM174C, ARL8A, PAXX, VWA1, PARP10, TMEM143, GSDMD, RANBP3, ADIRF, TLE2, FAM89B, ALDH16A1, SCRN2, H2AJ, POMC, SF3A2, ARHGEF40, ZDHHC8, LMF2, MMP15, CYB5R3, SCNN1D, GPT, SYNGR2,
EGFL7, CITED4, NR1H2, ZGPAT, PLAC9, RRAS, NELFB, TESK1, KIFC2, GUK1, DPM3, PIN1, PFKL, LYL1, SSNA1, LZTR1, CLTB, FAM50B, MRPL43, TP53I13, RBP4, BTBD2, LRP5, PHLDA3, MIIP,
RPS19BP1, ARAF, GRINA, UBAC1, CDC37, ABCD1, TYSND1, G0S2, TNFSF12, YJU2, CCS, FKBP8, RPS28, SH3GLB2, PIGQ, TSPO, RPLP2, PIM3, PRR14, VPS28, COX6A1, MZT2B, ALKBH7, RAB3IL1, MRPS26,
WBP2, PYROXD2, PMF1, LRFN4, TMEM120A, TNIP2, PYCR2, MESP1, NDUFC1, TRMT61A, NAGLU, ECI1, UQCR11, NPDC1, CEBPA, ARRDC1, PLEKHF1, DNAJC4, POLRMT, SGTA, TRIM47, TUSC1, CDKN1C, MICOS13, METTL26,
MMP24OS, KIAA2013, SLC25A6, ZFYVE21, TMEM11, SCAND1, CAVIN3, TNK2, HIGD2A, C1orf159, MAPRE3, CIMAP1D, ZNF511, NXNL1, MRPL34, IGSF8, NTHL1, UNC119, NDUFS8, DCAF15, PTOV1, FUZ, ASPSCR1, CORO1B, NAPRT,
NOC4L, CLDN5, TMEM204, AVPR2, TBC1D17, MMP17, ATP6V0E2, PPDPF, EFNB1, MYL5, SAMD1, MRPL4, RNF167, ACD, ZNF865, STRN4, TELO2, MADCAM1, TNFRSF18, NUBP2, ATG4B, POLR2I, MXD4, MIB2, SHARPIN,
NDUFB10, MBD3, WFS1, PEX10, ADM5, ECHDC3, HDAC10, YBX2, ZNF385A, TMEM160, ZNF467, MOSPD3, SLC29A4, NDUFS6, RXRA, CISD3, CRAT, HSPB1, NDUFV1, ZNF775, KIF26A, BOLA1, DNAJB2, BRF1, FAU
